Organism: Homo sapiens
Source: Harmonizome dataset DisGeNET Gene-Disease Associations
Set type: disease
Association: gene-disease associations curated from genetic association studies
Measurement: genetic association by data aggregation from genome-wide association and other genetic association studies

Genes (16):
ARC, BDNF, CFI, CNTN1, GJB2, ICAM1, IL6, KCNE1, KCNQ1, KCNQ4, NOB1, NUCLEOLIN, OGG1, SELL, TAOK1, TNF

Gene list: Noise-Induced Hearing Loss
Link: https://www.disgenet.org/browser/0/1/0/C0018781
